ZBED2 (zinc finger BED-type containing 2)
Homo sapiens, ChEA3 tissue library, hematopoietic

Content: genes co-expressed with the factor in samples of this tissue

Co-expressed genes (300):
CCL22, IL4I1, COXFA4L3, CXCL5, EBI3, TRAF1, SERPINB7, ZBTB32, MMP12, IDO1, HLA-H, CCR7, CFB, CD274, LAD1, CD80, TXN, IL23A, RASL10B, TNFRSF18, CRLF2, TAP1, GJB2, XXBAC-BPG246D15.9, SYNGR2,
CCL19, PRAMEF7, LAMP3, NAPSB, SLC7A11, RP11-432M8.17, MT1F, PTPN1, HLA-G, TMSB4XP4, HLA-U, CD83, GBP1, TNFRSF13B, SLAMF7, RP11-321E2.10, ADAM19, DUSP4, MMP7, FABP5P7, IL2RA, WARS1, AC005237.2, ACP5, AF165138.7,
SLAMF1, IL1B, MBD3L2, CCL24, TGFA, HSPE1P2, S1PR3, LCE3D, INSM1, MSC, ETV3L, CXCL1, CBR3, LILRA3, CTSH, PLEKHN1, ZMAT5, HLA-DQB1, BIRC3, CCL1, ADAMDEC1, IL1A, PLA2G7, IL36G, HLA-S,
ACTBP11, LAMB3, FGFBP1, GJB3, CCL2, PTHLH, CD40, S100A14, CDKN1A, POTEE, SQSTM1, SAA1, PKP1, KRT14, LAMC2, SLC3A2, LSP1, CD86, KRT5, KRT17, KRT6A, KRT7, KRT6B, GCGR, SERPINB5,
RAMP1, SFN, HLA-DRB3, TNS4, TOR3A, SP140, SAMSN1, ANXA6, CXCL16, ITGB4, KRT19, S100A11, RP11-432M8.12, S100A2, TRIM29, GU182352.1, AL645728.1, KB-1125A3.13, COL17A1, NLRP3P1, SERPINB3, HCK, EHF, LAMA3, IFI30,
SLC8A2, KRT19P2, CSF2RA, STAT1, ADGRF4, PSME2, CYRIA, C1orf116, RP11-432M8.11, RP11-241N4.2, ITGB6, TMSB10, SLC26A9, MT1H, RASSF4, SAA2-SAA4, HTATIP2, CKMT1A, FABP5, RFTN1, ENTPD1, ALDH1A3, MS4A1, HLA-DQA2, CYP1B1,
IRF7, CLDN1, FCRL4, EGFR, ACTG1P12, ANXA2, SNAI2, ADORA2A, CBLC, LAP3, RSPO4, CKMT1B, GPR183, HLA-DRB1, TRADD, CYP27A1, NINJ1, KRT8P34, MVP, SPRR1B, HAPLN3, HLA-DOB, MMP19, S100A7, PPIAP22,
GPR68, SQOR, ATP5F1EP2, MX1, PERP, RAB25, SRC, HLA-C, FAT2, KYNU, BNC1, TNFRSF4, PVR, DSP, RPL18AP3, TFAP2A, RP11-350G8.4, DHX58, GFPT2, ANXA8, MET, CYTIP, TMSB4X, CYP27B1, SSU72L5,
ABHD12, DLL4, CICP7, DACT3, RP1-241P17.4, AC234582.1, TACSTD2, SH2D5, KLF5, TUBB4B, CH507-42P11.2, CH17-12M21.1, GK, MTRNR2L10, EPHA2, RP11-597M17.2, FBXO2, ANXA8L1, CSTB, RP11-666A1.4, CD58, FTH1, BCL9L, F3, DAPP1,
FOXD4L3, KRT6C, C1QL1, PLCH2, AC069542.1, PMEPA1, PSMB9, CCL7, MBD3L3, DIRAS2, HLA-A, FPR3, MT2A, HLA-DPA1, FTH1P12, NKX2-8, UBD, SDC4, SLC22A1, GJB5, CDH3, SEMA3F, NEFH, ADPRH, SERPINB4,
HLA-W, TUBA1C, LORICRIN, MST1R, FSCN1, CTSL, IRF1, MYO1G, LCE3E, HLA-DRB4, ITGA6, LGALS3, NIPAL4, IGFL1, DOCK4, PERM1, TNFRSF13C, HMG20B, PDCD1, CDS1, C19orf33, KCNS1, BCL2L11, SOX15, FBXW5,
TBCB, KCNN4, CXCL13, ZFP36L1, HLA-DRB6, ACTB, SERPINB9, RP11-757F18.3, SLC2A6, AK8, NUB1, OAZ1, ALDH2, CREG1, GRB7, RP1-130H16.18, KLK14, POR, SACK1H, IRF9, FHOD3, TRAFD1, BID, SPPL2A, ACTP1
